Organism: Mus musculus
Source: Mouse Genome Informatics, Mammalian Phenotype annotations of single-gene genotypes

Genes whose perturbation gives this phenotype (3):
- Smpd3 (sphingomyelin phosphodiesterase 3, neutral): Smpd3<tm1Wst>/Smpd3<tm1Wst> PMID:15764706
- Pou3f2 (POU domain, class 3, transcription factor 2): Pou3f2<tm1Rsd>/Pou3f2<tm1Rsd> PMID:8543156
- Sim1 (single-minded family bHLH transcription factor 1): Sim1<tm1Fan>/Sim1<tm1Fan> PMID:9784500

Phenotype: abnormal pituicyte morphology
any structural anomaly of the distinctive fusiform cells present in the pars nervosa of the posterior pituitary gland which resemble astrocytes/glial cells of the CNS and assist in the storage and release of neurohypophysial hormones
Identifier: MP:0013340
Parent terms: is a abnormal astrocyte morphology; is a abnormal neurohypophysis morphology
